negative regulation of exosomal secretion
Mus musculus, Gene Ontology annotations

Any process that stops, prevents or reduces the frequency, rate or extent of exosomal secretion.

Identifier: GO:1903542
Synonyms: down regulation of exosomal secretion; down regulation of exosomal secretory pathway; down regulation of extracellular vesicular exosome secretion; down regulation of secretion of exosome; down-regulation of exosomal secretion; down-regulation of exosomal secretory pathway
Parent terms: is a negative regulation of exocytosis; is a regulation of exosomal secretion
Regulates: negatively regulates exosomal secretion
Aspect: biological process
Evidence codes: IEA electronic annotation; ISO sequence orthology; ISS sequence or structural similarity

Genes annotated directly (4):
- Atp9a (ATPase, class II, type 9A): involved in, ISS; IEA; ISO
- Prkn (parkin RBR E3 ubiquitin protein ligase): involved in, IEA; ISO
- Rab7 (RAB7, member RAS oncogene family): involved in, ISO
- Vps4b (vacuolar protein sorting 4B): involved in, IEA; ISO
